Organism: Homo sapiens
Source: CellMarker 2.0
Tissue: Epithelium
Condition: Gastric cancer

Marker genes (1):
- ARID1A (AT-rich interaction domain 1A): experiment (PMID 33822841)

Cell type: Proliferative cell, Epithelium, Gastric cancer
Papers: Uncovering the dosage-dependent roles of Arid1a in gastric tumorigenesis for combinatorial drug therapy. The Journal of experimental medicine 2021 (PMID 33822841)
